Organism: Homo sapiens
Source: ChEA3 tissue library, colon
Content: genes co-expressed with the factor in samples of this tissue

Co-expressed genes (300):
AC037482.2, MAGEA2B, AC087350.1, PHF5A, AC018867.1, AC091180.1, SAPCD2P3, COX6B1P5, CTA-276O3.4, RP11-224O19.4, TRIB1, ABHD17AP3, RP4-756H11.4, TBCAP3, RP11-627K11.3, NIFKP9, RP11-602M11.4, RP11-253M7.3, TPRKBP2, RP11-475I24.7, RP11-1H8.1, RP11-416A17.1, CTC-571O20.1, KTI12, RP11-365D23.2,
RP13-672B3.5, KRTAP2-3, RP11-397G5.2, RP11-5P18.1, ATP6V0E1P1, DPRXP1, FBXO5, RPS20P31, MIPEPP1, AC012314.19, RNF225, EIF5AP3, FBXW4P1, RP11-60E8.4, RP11-691F15.1, PRPS1P2, RRS1, RP11-479I16.2, HASPIN, RP11-667M19.4, TCF3P1, RP11-1H8.4, SNRPFP4, UBE2FP3, SNRPCP19,
TWNK, PHF5AP1, RHOQP1, RP11-144H23.2, RP13-26D14.2, ZNF324, SUPT4H1P1, NDUFB1P1, RP11-87N3.6, RP11-231P20.5, RP1-134O19.3, FOXD1, DUSP5, BYSL, MED26, UQCC4, OVGP1, CH17-38B12.4, NR2F2, SCGB3A2, CYCSP10, TYW2, RP3-522J7.5, RP11-397P13.7, KRTAP4-9,
AMIGO3, RP11-1084A12.1, ZNF281, RP11-90P5.1, RP11-95I19.1, DUTP2, RP11-248C1.4, RP13-638C3.6, HNRNPA3P9, KRTAP4-7, ZIC5, SRSF2, AF224669.3, TCEA1P4, RP11-214K3.5, MTND3P4, CTD-2521M24.13, DDX28, MSTO2P, RP11-345I18.1, NOL6, PKMP3, RP11-700F16.2, SRP68P3, WEE1,
DNAJC19P6, RP11-753G20.2, UTP3, LRRC14, KCNT1, RP11-573D15.1, SERTAD2, MAGEA2, EID2, ZNF646, SRRM5, MED28P1, CST6, GJB3, KRTAP2-5P, CDT1, ADNP2, ZNF574, ABHD17AP1, TMEM201, RP13-1056D16.2, TSSK5P, DDX47, CTC-224D3.1, BARHL1,
EID3, GAPDHS, RPL7P49, RPL7P9, AKR7A2P1, RP11-715F3.1, FOSL1, MARS2, RP11-96L14.7, RP11-243J16.8, BRPF1, YDJC, NPW, ZNF668, RP11-384L8.2, DDX41, ABHD16B, SLC35F3, ZNHIT2, KLHL17, RPL23AP92, PRPF38B, ZNF8-ERVK3-1, RP11-692M12.5, PDP1,
YOD1, RPL35AP30, USPL1, GTF3C4, MSTO1, H2AX, CFAP144, SLC25A1P1, OVOL3, RAC3, CTU2, ALYREF, RP11-216L13.21, RNF103-CHMP3, INPP5E, MYEOV, ZBTB6, RP11-1072C15.1, RP3-425C14.6, RP4-713B5.2, RP11-627K11.5, RP11-536L3.4, MARK2P17, GCSH, GRPEL1,
KRT18P7, TSPYL4, MAGEA3, DUSP8P5, PHF13, RP11-631M21.7, FJX1, BBS10, SOX9, TOE1, DDN, CYCSP40, RP11-473O4.1, RP5-967N21.7, ZNF296, RPS2P39, DNAAF5, NXPH4, ZBTB21, CCT6A2P, AMOTL2, EIF4EBP1P1, ZNF408, GPAT2, CHTOP,
RP3-468K18.6, CILP2, RP11-216M21.4, HNRNPA0, MRPS6P4, FGF18, PMAIP1, LAPTM4B, RP5-884C9.3, RP11-471L13.3, RP5-1087E8.2, GCC1, HPS6, CFAP73, CYB5D1, RPL7P39, CTXN1, PNPLA5, MTND5P15, PUSL1, RP11-430C7.2, GEMIN4, YRDC, WNT16, LRRK1,
GABRD, PROSER2, ASB6, PIERCE1, NKRF, M1AP, EIF1AD, RP11-290D2.5, RPUSD2, ZNF180, RP13-685P2.7, CTD-2083E4.5, AC002400.1, RP4-714D9.4, RP11-592P9.3, ZNF35, IMP4, RP11-460I13.6, AL355480.3, GPS1, CRLF1, ZNF142, ADO, SPDYE22P, IRF2BP1,
RPL7L1P12, HMGN1P3, PSMD10P1, CSAG3, PGP, ZNF579, RPEP4, AC007279.2, NXT1, HMGB2, NUP93, POMGNT2, KLF10, NR1D1, ATG12P2, TRMT10C, PABIR2, ZIC2, TICRR, CLP1, DUS3L, TMEM203, TSSC4, METRN, SMPD4,
CHD5, IRS1, CBLL1, HS6ST2, NOM1, DRD4, FEN1, MKRN3, RPL23AP50, TMEM255B, GAL, MTND1P9, GCAT, TIMM29, ZNF830, NUP188, ZBTB12, RP11-517A5.6, RNF26, MRPL57P3, DPH2, AC016753.1, IER3, SAMD11P1, MAGEB17

Transcription factor: MYC (MYC proto-oncogene, bHLH transcription factor)
